Phenotype: decreased freezing behavior
Species: Mus musculus
Database: Mouse Genome Informatics, Mammalian Phenotype annotations of single-gene genotypes
Description: a decreased display, frequency, or duration of freezing behavior
Identifier: MP:0020422
Synonyms: decreased freezing behaviour
Parent terms: is a abnormal freezing behavior

Genes whose perturbation gives this phenotype (13):
- Acot3 (acyl-CoA thioesterase 3): Acot3<em1(IMPC)Mbp>/Acot3<em1(IMPC)Mbp>
- Cog5 (component of oligomeric golgi complex 5): Cog5<em1(IMPC)Ccpcz>/Cog5<+>
- Glrb (glycine receptor, beta subunit): Glrb<em1(IMPC)Tcp>/Glrb<+>
- Gnpat (glyceronephosphate O-acyltransferase): Gnpat<tm1Just>/Gnpat<tm1Just> PMID:31412538
- Gria1 (glutamate receptor, ionotropic, AMPA1 (alpha 1)): Gria1<em1(IMPC)H>/Gria1<em1(IMPC)H>
- Hpca (hippocalcin): Hpca<em1(IMPC)H>/Hpca<em1(IMPC)H>
- Nlgn2 (neuroligin 2): Nlgn2<tm1.1Gchn>/Nlgn2<tm1.1Gchn> PMID:29859117
- Or5ar1 (olfactory receptor family 5 subfamily AR member 1): Or5ar1<tm2Hsak>/Or5ar1<tm2Hsak> PMID:28685774
- Pdxdc1 (pyridoxal-dependent decarboxylase domain containing 1): Pdxdc1<em1(IMPC)Tcp>/Pdxdc1<em1(IMPC)Tcp>
- Setd3 (SET domain containing 3): Setd3<tm1.1(NCOM)Mfgc>/Setd3<tm1.1(NCOM)Mfgc>
- Sgce (sarcoglycan, epsilon): Sgce<em1(IMPC)H>/Sgce<em1(IMPC)H>
- Tafa1 (TAFA chemokine like family member 1): Tafa1<tm1(KOMP)Vlcg>/Tafa1<tm1(KOMP)Vlcg> PMID:31689372
- Upf3b (UPF3 regulator of nonsense transcripts homolog B (yeast)): Upf3b<em1(IMPC)Tcp>/Upf3b<em1(IMPC)Tcp>
